Organism: Homo sapiens
Source: Harmonizome dataset Pathway Commons Protein-Protein Interactions
Set type: interacting protein
Association: protein-protein associations from low-throughput or high-throughput protein-protein interaction data
Measurement: association by data aggregation

Genes (31):
APP, RAD18, TUBA1B, LGR4, RCHY1, TRAIP, SPRTN, POLI, TUBB, PALB2, REV3L, PCNA, UBA52, MLH1, MDM2, MAD2L2, DYNLL1, MYC, ATR, BRCA2, RPS27A, HSP90AA1, MAX, TAF1, UBE2A,
UBC, REV1, H2AX, UBE2B, BRCA1, FANCD2

Gene list: POLH
polymerase (DNA directed), eta. This gene encodes a member of the Y family of specialized DNA polymerases. It copies undamaged DNA with a lower fidelity than other DNA-directed polymerases. However, it accurately replicates UV-damaged DNA; when thymine dimers are present, this polymerase inserts the complementary nucleotides in the newly synthesized DNA, thereby bypassing the lesion and suppressing the mutagenic effect of UV-induced DNA damage. This polymerase is thought to be involved in hypermutation during immunoglobulin class switch recombination. Mutations in this gene result in XPV, a variant type of xeroderma pigmentosum. Several transcript variants encoding different isoforms have been found for this gene. [provided by RefSeq, May 2014] (NCBI Entrez Gene Database, 5429)
Link: http://www.ncbi.nlm.nih.gov/gene/5429
